Organism: Homo sapiens
Source: miEAA, GO Annotations indirect mature

microRNAs (124):
- hsa-miR-93-3p
- hsa-miR-6506-5p
- hsa-miR-362-3p
- hsa-miR-2117
- hsa-let-7b-5p
- hsa-miR-5011-5p
- hsa-miR-8485
- hsa-miR-10b-5p
- hsa-miR-4706
- hsa-miR-136-3p
- hsa-miR-6869-5p
- hsa-miR-4722-3p
- hsa-miR-3196
- hsa-miR-186-3p
- hsa-miR-6727-3p
- hsa-miR-183-5p
- hsa-miR-3619-3p
- hsa-miR-606
- hsa-miR-6852-5p
- hsa-miR-6836-5p
- hsa-miR-8062
- hsa-miR-130b-5p
- hsa-miR-6744-3p
- hsa-miR-7110-5p
- hsa-miR-5093
- hsa-miR-329-3p
- hsa-miR-4663
- hsa-miR-4725-3p
- hsa-miR-124-3p
- hsa-miR-1343-3p
- hsa-miR-3154
- hsa-miR-5580-3p
- hsa-miR-6126
- hsa-miR-143-5p
- hsa-miR-1976
- hsa-miR-28-5p
- hsa-miR-3179
- hsa-miR-375-3p
- hsa-let-7e-5p
- hsa-miR-616-5p
- hsa-miR-708-3p
- hsa-miR-190a-3p
- hsa-miR-6722-3p
- hsa-miR-8077
- hsa-miR-8082
- hsa-miR-1908-5p
- hsa-miR-6838-3p
- hsa-miR-6805-5p
- hsa-miR-3144-3p
- hsa-miR-4504
- hsa-miR-7156-5p
- hsa-miR-939-3p
- hsa-miR-4763-5p
- hsa-miR-382-5p
- hsa-miR-6778-3p
- hsa-miR-6893-3p
- hsa-miR-605-3p
- hsa-miR-32-5p
- hsa-miR-3688-3p
- hsa-miR-3941
- hsa-miR-4279
- hsa-miR-15b-5p
- hsa-miR-3185
- hsa-miR-373-5p
- hsa-miR-24-3p
- hsa-miR-4271
- hsa-miR-15a-5p
- hsa-miR-6783-3p
- hsa-miR-6742-3p
- hsa-miR-596
- hsa-miR-331-3p
- hsa-miR-212-5p
- hsa-miR-6894-3p
- hsa-miR-372-5p
- hsa-miR-4312
- hsa-miR-2682-3p
- hsa-miR-4633-5p
- hsa-miR-370-3p
- hsa-miR-3944-5p
- hsa-miR-6507-3p
- hsa-miR-6132
- hsa-miR-3180-3p
- hsa-miR-16-5p
- hsa-miR-6747-3p
- hsa-miR-583
- hsa-miR-5089-5p
- hsa-miR-3134
- hsa-miR-548p
- hsa-miR-7854-3p
- hsa-miR-4749-5p
- hsa-miR-150-5p
- hsa-miR-6842-5p
- hsa-miR-663a
- hsa-miR-6781-3p
- hsa-miR-371a-5p
- hsa-miR-3124-3p
- hsa-miR-371b-5p
- hsa-miR-7160-5p
- hsa-miR-6752-5p
- hsa-miR-6798-5p
- hsa-miR-671-5p
- hsa-miR-514b-5p
- hsa-miR-6780b-5p
- hsa-miR-6816-5p
- hsa-miR-744-5p
- hsa-miR-6732-5p
- hsa-miR-6878-3p
- hsa-miR-619-5p
- hsa-miR-603
- hsa-miR-4501
- hsa-miR-6787-5p
- hsa-miR-195-5p
- hsa-miR-513c-5p
- hsa-miR-4534
- hsa-miR-542-3p
- hsa-miR-4493
- hsa-miR-4757-5p
- hsa-miR-3180
- hsa-miR-93-5p
- hsa-miR-4273
- hsa-miR-4789-3p
- hsa-miR-532-5p
- hsa-miR-875-5p
- hsa-miR-1909-3p

microRNA set: deNEDDylase activity (GO:0019784)
